Organism: Homo sapiens
Source: Harmonizome dataset COSMIC Cell Line Gene CNV Profiles
Set type: cell line
Association: gene-cell line associations by copy number variation of gene across cell lines
Measurement: copy number variation by microarray

High copy number (82):
RAB44, MDGA1, CCDC167, TBC1D22B, ZFAND3, RNF8, MIR4462, TMEM217, PPIL1, PI16, FGD2, MTCH1, C6orf89, PIM1, LINC00410, LINC00379, MIR17HG, MIR19B1, GPC5, LRATD2, FAM66A, MIR3926-2, MIR3926-1, PRAG1, MFHAS1,
CLDN23, USP17L3, DEFB109A, USP17L8, DLC1, FAM66E, TRMT9B, FAM90A25P, LINC00681, LOC340357, LONRF1, LOC729732, FAM86B2, HTR3B, CPNE5, DEFB103A, DEFB4B, DEFB106A, SPAG11B, DEFB104B, ZNF705B, DEFB105A, LOC100506990, DEFB107A, FAM90A7,
SPAG11A, FAM90A10, DEFB107B, USP28, ZW10, CLDN25, TMPRSS5, DEFB4A, BCO2, TEX12, DRD2, MIR4301, ANKK1, PTS, TTC12, IL18, NCAM1, SDHD, TIMM8B, HSPB2-C11orf52, HSPB2, NKAPD1, DLAT, CFAP68, PIH1D2,
CRYAB, DIXDC1, ZC3H12C, RDX, PCAT1, CCAT1, POU5F1B

Low copy number (174):
TMEM88 ALOXE3 VAMP2 LOC284023 HES7 BORCS6 CNTROB TMEM107 KDM6B AURKB GUCY2D SCARNA21 ALOX15B PER1 CHD3 MIR4314 CTC1 KCNAB3 ALOX12B TRAPPC1 CYB5D1 MIR4521 LINC00324 BCL2L11 ACOXL
DHRS7C GLP2R GAS7 RCVRN LRRC69 SNORA59A SLC47A1 PMP22 TEKT3 TTC19 TVP23B TVP23C CDRT4 TVP23C-CDRT4 FBXW10 MIR4731 ZSWIM7 CDRT7 PRPSAP2 ADORA2B TRIM16L FGF14 FOXO3B TBC1D28 ZNF286B
NT5M HS3ST3B1 MEIS3P1 MED9 ZNF286A CDRT15P1 CDRT15 GID4 DRG2 FLCN SHMT1 COX10 FGF14-IT1 PLD6 MYO15A TOP3A COX10-DT CDRT15P2 FGF14-AS2 MGC12916 ATPAF2 COPS3 DRC3 EVPLL SMCR8
TBC1D26 RASD1 SMCR5 ALKBH5 SREBF1 PEMT FLII TOM1L2 LLGL1 RAI1 MIR33B RNF222 PIK3R6 CCDC42 SP100 SLC25A35 CFAP52 NTN1 MYH10 ARHGEF15 MFSD6L MIR4435-1 SP140 RANGRF PFAS
LOC100128288 DNAH2 NDEL1 SP110 SP140L KRABD2 STX8 ODF4 PIK3R5 RPL26 SPDYE4 SNORD65 ALDH3A2 B9D1 MIR1180 MFAP4 RNF112 MAPK7 SLC47A2 LGALS9B EPN2-IT1 KRT16P3 PIGL GRAP SACK1G
SLC5A10 FAM106C ELAC2 MYOCD ARHGAP44 MPRIP CCDC144A SNORD49A FBXW10B MIR1288 CENPV KRT16P2 UBB TRPV2 ZNF624 ZNF287 TNFRSF13B SNORD49B AKAP10 EPN2 LOC100287072 EPN2-AS1 ALDH3A1 CDRT15L2 NCOR1
GRAPL TRIM16 USP32P1 LINC00670 USP43 ULK2 CCDC144CP CCDC144NL LINC01563 KCNJ12 MAP2K3 TMEM11 DHRS7B HS3ST3A1 SPECC1 FLJ36000 LINC02693 USP22 UBBP4 FAM27E5 MTRNR2L1 KRT16P1 DEFB109B CES1P1

Gene list: JEKO-1
